Organism: Mus musculus (genes given as human orthologs)
Source: Harmonizome dataset Allen Brain Atlas Adult Mouse Brain Tissue Gene Expression Profiles
Set type: tissue
Association: gene-tissue associations by differential expression of gene across tissues
Measurement: gene expression by in situ hybridization

High expression (1493):
MS4A3, SYNRG, LCORL, CWC22, CHST14, TBC1D7, ARMH3, C1RL, AP5B1, SNX24, MCRS1, MCUR1, INHBB, HIGD2A, KRT23, UBE2T, SULT1C2, FADS3, CDC40, FBXL21P, PKN2, RINL, ZDHHC5, MTARC1, RHOT2,
ZNF267, GPR119, C8B, ADGRA2, MRPL13, OR6K2, NPR3, COL9A3, FMO4, TDRD9, RNF207, CDH17, PIEZO2, ADGRG3, KIAA1614, ARHGEF2, STAC2, MEX3A, ZNF488, AP5S1, GNAT3, POU2F3, ST7, PSMD12, OLIG2,
SCNN1B, OTUD7B, FKBP7, CDC37, USH1C, SPATS2, CSRNP1, ARHGEF12, MAGEB1, ITPK1, NNMT, PTPN6, HOGA1, TEK, LSAMP, ABCG8, GPR150, LDAF1, RTEL1, MTRES1, TRIM3, ACER2, DDX60, TSEN54, CENPH,
NOL10, NUP210, MRPL17, DTX2, WNT11, WDR86, STYK1, RPS10, REC8, ADGRG4, ACSM2A, EIF2A, PIK3CG, LPXN, NIFK, PITX3, PIR, NAT2, TWIST1, ATAD2B, SNAPC4, SSTR3, YIPF6, TCP11L1, ELF2,
SLCO4A1, OTULINL, UBE2D2, FMN1, PIPOX, HMCES, ZNF790, SLC26A2, SLC2A10, RPUSD4, CCDC126, LPAR4, SPRYD4, RTL4, ADGRF2P, ANKRD29, MAVS, LPP, TEDC2, SLC25A31, OR51S1, CD22, TP53BP2, TAF6, SLC29A4,
RIMKLA, MIOS, CKM, CALR, OTOL1, MAFB, ITIH1, ATL3, DVL3, ANXA10, TIMD4, C1orf115, MRPL1, CCDC63, MFAP4, PRXL2C, GRK2, STK24, CEP70, NDP, PITRM1, LIM2, FKBP14, SEMA7A, AUH,
RBMX, S1PR2, DNAJC1, PLK3, NDUFS4, SPRR3, MAD2L2, PTH1R, COX6B1, ID1, POLD4, NAF1, ADGRG7, CHRAC1, CYSLTR1, GAS6, NUDT21, ARHGEF19, EIF2B4, DMRT3, LYRM9, TRAF2, TGS1, ADAM21, COL11A1,
ZNF385A, PSAP, SEC11C, MTHFD1L, TMEM98, LYPLAL1, S1PR3, DHRS3, ARMC6, NPHP4, NCR1, GPR176, CFAP57, TERT, HIC1, SLC16A4, PDSS1, PAG1, EEF1AKMT2, KANK2, CLMP, RPTN, OCLN, NRARP, YARS2,
RCOR1, PSMA1, PPARG, PIGF, CDH3, CD300E, CSRNP2, CXCR5, APOM, ERCC6L, ODF2L, NSUN5, ENTPD2, CRYZ, YAE1, LIF, TRPC5, SLC12A2, GRXCR2, FOXC1, EPN3, ARF6, TBXA2R, FRMPD1, FIMP1,
GOSR1, HMGCS2, ANKRD33B, CCDC117, ST13, CYP27A1, DQX1, FOXD4, HSF2, RBM15B, LAPTM4A, HS3ST1, SPATC1, CLDN1, HPGD, SVEP1, SLC46A1, FBXW9, ZNF416, ATP6V0A2, STX17, ZBTB35, KPTN, DAZ2, BLVRB,
LPAR2, SLC36A3, LGALS3, NOP53, PGGT1B, TAX1BP3, CKB, WHRN, EEF2, ECRG4, RIBC2, ZZEF1, KANSL3, HOXA9, EIF3G, HOXD8, ADGRF3, GOLIM4, DTNA, FGF1, PHPT1, GGACT, RAD23A, CREB5, TSSK3,
UQCR10, FBRS, DNAJC5G, CKAP2, RHBDF2, BCAM, R3HCC1L, MEGF6, ANAPC11, PRKRIP1, UBE2F, LRRC39, SF3A1, CDK5RAP2, MIGA1, STARD13, ESAM, TMCC3, NIBAN2, YAP1, GLDN, C8orf82, MTHFD1, PLPPR1, ATP5MG,
SOAT1, NOL8, IL6, TBX20, DCAF4, TRIM17, BORA, NCKAP1L, SDF2L1, WDR76, IDH3A, CCR3, ETFRF1, ZYX, ESM1, CDC34, PYGM, LRAT, FBXO5, FANCM, CCR5, ANKAR, EPX, MR1, FOLR1,
NDUFC2, TRAF3IP3, MICALL1, ETNK2, SNTA1, EDA2R, KCNE2, PPM1B, SH2B1, SHMT1, SSPOP, HPDL, TNS2, SOX13, NRM, CYP39A1, PRKD3, HGSNAT, MRC2, MRPL18, CA7, MORC1, C5orf52, ENPP2, PCOLCE,
MYH11, PRELID2, TOR3A, FBXW10, GPR174, TMEM39B, CCL20, TEAD1, NDST2, C1QTNF5, TMEM232, RFX2, GSX1, KIF11, MITD1, F11R, WLS, POMC, METTL23, ABHD5, DCTPP1, MSANTD4, SLC35G1, EFEMP2, SMC1B,
PCIF1, SREBF1, RAPGEF3, CD226, FBXL15, MRPL47, CFAP91, ETV2, ZSWIM7, OR52J3, EPM2A, NOTCH2, EPS15L1, RASSF8, CCDC54, COL1A2, RPS13, SLC39A2, BIRC5, GPR39, GYPC, CCDC85A, ICAM2, SMPD1, SDS,
ITIH2, FGD2, CFAP298, GZMA, RBP1, RAD54L, SOSTDC1, CLDN18, TMEM101, CAB39L, FAM216B, DHDH, NDUFA9, P2RY13, IRX1, OOEP, IL6ST, F2, LOC81691, KLC3, ENG, SYVN1, NRTN, NCAPH, IGFBP7,
RMI1, IGF2BP2, ADRM1, OR11L1, NEU1, SPTY2D1, KYNU, ZDHHC23, HSPBAP1, MEF2B, HOATZ, UNC13D, MMRN2, KCNJ10, ATP5F1A, CARD9, CCL13, SUV39H2, ZNF474, SERPINH1, FANK1, CD74, TRNAU1AP, LMAN2, CRYBA2,
LMX1B, ALPL, HYAL3, COPE, SYCE3, NPFF, CLEC6A, CSNK1G2, ADGRA3, ATP4A, NUMA1, MED12, TRIM60, ANK1, RPAP2, CCDC70, TRPM3, MAN2B1, SSH1, MAPKAPK2, EDARADD, SPMIP3, XKR6, ACTR6, CNOT9,
STXBP3, ADAM18, UVRAG, FZD4, CXCR6, ADSS1, DELE1, CXorf65, TCEAL9, FADS6, ATP5F1C, GOLGA1, FERMT1, KCNK13, TRMO, COL8A1, GCK, SLC35B3, SCRT1, IGFBP2, STAT6, SLC44A3, KYAT3, MNMIP1, SCAMP4,
WDSUB1, GLMP, ADAMTSL5, PGPEP1, PICALM, TUBE1, NUDT9, NAGPA, SLC25A20, PRICKLE2, DTD2, CLDN2, CYYR1, MUTYH, XKR8, SLC24A5, FSTL3, AQP5, MAPK1IP1L, PRAM1, RNF40, CYP2F1, SGK1, OGDH, ACOX2,
MND1, TBC1D9, MTRR, ELK3, PDLIM4, CUL2, OSGIN1, KCNQ4, CCDC60, MYBBP1A, SERPINF1, SLK, NEK2, TGFB3, RENBP, NABP2, FAM110C, NELFE, DENND10, SLC5A6, SPAG1, C12orf42, AFAP1L1, TAF4B, OCA2,
MPC2, CNOT1, CYP4A22, BBOF1, PCYT2, MMUT, LCP1, BANF2, EMX2, NUDT7, TARS2, C12orf71, ZBTB48, LRRC32, ZNF367, CHST4, GASK1B, SLC39A12, MAP1A, TPCN1, FAM120A, GLUD1, TMEM26, TAS2R39, NDUFA7,
CLU, EPHX1, DPPA5, RHOG, CD48, FAP, NRAS, MIDEAS, TMEM108, CD82, RBM38, ZNF317, SLC35D4, ELMO3, OSR1, MRPS24, BICC1, MAP4K1, ENPP6, TMEM100, BRPF3, NME3, CFAP206, CPAP, KAZALD1,
KIAA1191, SIRT5, CCPG1, TBC1D1, DNASE1L3, LYPD3, SHROOM4, PRXL2A, ATP5PB, DMGDH, PRMT3, MYO7A, LYSMD3, POC1A, MRPS18B, AOX1, ATP5PD, ZCCHC9, TAX1BP1, STIL, NAAA, TCL1A, GBP2, ANTXRL, FBLN5,
NEMP1, TNFSF12, TSSC4, KCTD14, MYO1C, CCR9, RANBP10, SLC2A5, CST9L, TRMT5, PSMD4, ZNF280B, ACE, DNAJC19, IMPA2, KRT7, GCKR, MLLT1, FBN1, TLX1, P4HA2, LRG1, BEST1, SNAI1, GATA4,
PLA2G2C, POU2F1, MREG, ARID5A, STX18, SALL2, EIF4E, REX1BD, SPTA1, NOAZFP, RDH5, MCTS1, CYP1A2, BAMBI, IQUB, PPP6R3, RPP25L, F13A1, PAQR4, CFB, DCLRE1C, MMS19, TMPRSS6, SFXN4, LOC152586,
SIRT3, IFNAR1, GATAD2A, BMP6, SLC25A36, ANAPC13, TTLL3, CASS4, GDF7, GFI1, HGFAC, PLA2G7, SF3B5, PBXIP1, WDR55, HADHB, PIN1, MAPK12, PTCD3, PTBP3, DNMT3L, PPM1L, TUT7, PEX10, FSHB,
HEPH, ARL4D, ELOA, MYOF, GLB1L2, PSMC1, ANKIB1, CASZ1, RFC3, ME2, RRP36, ATP2C1, GPCPD1, PLA2G10, THYN1, ADAMTS12, DUSP29, COL8A2, CTNNA1, PDK4, REEP5, FAM180A, SEPHS2, ZCCHC8, CNOT2,
MYADM, UCHL5, GTF2E2, PDZRN4, FBXO40, SYPL1, IFT70A, SLC25A3, PIGV, WIPF1, PAFAH2, PDLIM2, UBE2A, OR4D6, ATP5MC3, GRK1, ACACB, DIPK1C, POLR1E, DRC9, FOXR2, NOTUM, PHKB, ADCK2, ADORA2B,
RCN3, RHOQ, EXO5, ASCC2, FCER1A, MRS2, CNOT4, SPHKAP, FH, ACTR5, BRPF1, HOXC5, STON1, SOD3, CLDN6, DSTN, VAT1L, TTC21A, SLC12A4, STRC, GGH, HAX1, SORBS3, CLCA1, DNAH10,
KDM6A, POLR3C, SLC35D3, ELOVL5, PLEKHG6, FGF6, NFE2, PPIP5K2, LOC102723545, PLA2G4D, ETV6, CNTN5, CCR1, MRPS21, PLA2G2F, ESPNL, CD164, PUS3, FGF5, NXNL2, CD28, SH2D4B, GEMIN6, PHF7, NCOA2,
CNOT8, PSMB3, CDH26, LAMB1, BGN, DGKQ, KCNJ13, DNER, TBC1D10A, ABCA4, DENND2B, PLAG1, ZFP36L1, MTUS2, AARS1, FGFR3, SP110, SNX5, PCGF1, STIM1, CPED1, ABCB8, RIBC1, MZB1, TMEM154,
STEAP4, IQCE, PABIR1, CDYL, ITGA1, LILRB4, ANXA5, NFKBIE, PLIN2, TRNP1, TAS2R14, OR6A2, FOXD1, MPP7, KLHDC7A, PRSS33, INPP5J, PVALB, COX6A1, DGKK, ZNF383, PAPOLA, PDZK1IP1, CCNO, GPR108,
ING3, OXA1L, CENPF, SMARCE1, HBP1, SNX4, CCL1, SSC4D, NDUFV2, EBAG9, CD6, VPS37B, NDUFA2, ECM2, PALM2AKAP2, PNMA3, INHBC, FAM217A, TCIM, FAF1, JHY, TNR, SULF1, SSH2, SLC25A19,
PRDM9, FAM78A, SLC20A1, TMEM245, GIPR, TINAGL1, STAP2, MGP, TXLNA, TSFM, GFPT2, PTAR1, HOXB9, SLC22A16, TFRC, GLTP, DNAJC15, ATP6V1B1, HES2, APOA2, TNS4, F2RL3, TCN2, CCR2, CORO6,
TIMM50, CSAD, TMEM120A, ZNHIT6, ELOVL2, POLE2, CNTFR, BBC3, NAALAD2, ALDH7A1, CCNI, PRDX2, APEX2, SCUBE3, CEMIP, PDGFA, KRT5, GLUL, CCDC157, BMPR1A, OLFML1, MAPK4, ADAMTS4, PHOX2B, MID1IP1,
TSG101, HSD17B12, CHRNA9, SPP1, MRGPRX3, VNN1, EFCAB9, MORC4, FAM234A, COL15A1, SMC6, ADRB2, ADARB1, LEFTY1, ERLEC1, CYP4F12, ANKRD60, FLT1, MSR1, SPEF1, ANKH, FGF2, ITIH5, SLC25A41, BBS7,
BZW2, PARP4, PDCD11, ASGR1, MPHOSPH10, POLR3E, NRXN1, HNF1B, APAF1, MYO5C, ASB2, PSPH, TCP11X2, KCNK18, MELTF, ZNF717, ABHD3, FGB, CCDC171, BSPRY, WDR36, PPFIBP2, SPAG6, DNAJB13, PDHA1,
NT5DC2, HOMER3, KIAA0513, BOP1, CDHR1, TRPV4, MPDU1, INPPL1, PACSIN2, SSR4, MTBP, TSPYL5, TRIM25, HSD17B10, PRR15, SCG3, IVD, INF2, IL17RD, PROSER1, ITPRIPL1, TBX10, PAX9, DUOXA1, BFSP2,
STEAP1, NTRK1, LSM11, LAMB2, ABCC1, AGMO, GUCA1B, AIFM3, P2RX7, RANGAP1, SNX2, NELL1, CORO2A, EDAR, OR51B6, SLC16A9, RBM47, COX7A1, FKBP9, EXTL2, PLBD1, RAP2C, MAPK15, MZT2A, ZDHHC24,
ARHGAP42, C16orf90, FETUB, AGA, CYB561, CFAP65, NBR1, EFL1, ERCC4, COX7A2L, LKAAEAR1, ANGPT2, CIMIP5, PARN, MXD3, TCIRG1, ZC3H12B, PSAPL1, ALKBH1, VARS2, HSH2D, GNG5, NCKAP5, PDZK1, CASQ1,
BUB1, DHPS, ACOT12, FAM184A, BLTP2, GPN2, FADS2, KCNK7, ITGB8, COX6B2, BAX, TRMT9B, IQSEC3, GJC3, XYLB, GOT2, FES, LONP2, ZNF804A, UACA, MBNL3, LRP5, AMFR, EIF2S3, RCBTB1,
RNF43, CREBRF, CCNG1, RAP1GAP2, ZNF598, MPZL3, OR52D1, TNFRSF12A, RABEP2, ENTR1, EMB, URGCP, OTOG, DHX29, COLEC12, OPTN, PHLDB1, ARHGAP25, COL27A1, GALK1, MUC13, SUSD6, STK3, WFIKKN2, CD19,
INHBA, GPX6, STRA6, FIGNL1, FRMD4A, IFFO1, AP1S2, BACC1, ATP1B2, KRT222, HP, CPB1, TNMD, HADHA, ESPL1, DAAM2, IFNK, DLST, HIF3A, FZD9, PKD2, MTUS1, FCGRT, COBLL1, FHIP2B,
BCAT2, SAMD7, SH3BP1, MEIOB, IL1R1, INHBE, WASHC1, FAM20C, TLL1, CCDC13, CRBN, MAP3K14, TPMT, TRPC7, AADACL4, TMEM95, ATP2A3, CNN3, C15orf61, POMGNT2, CLK2, CACFD1, NFYA, DCUN1D1, FOXD2,
IL1A, FAM161A, TLE3, ADGRE1, GDF5, VSIG1, UNC13C, RNASEH1, ADCY8, TRIML1, SPACA9, PRKRA, EIF3J, SGMS2, RUSC2, C9orf78, TTR, KNG1, KLK7, TPK1, TTC39B, UQCR11, ISY1-RAB43, ZNF175, FREM1,
TRIR, SLC22A4, IRF1, EMILIN1, BLNK, SLC6A12, STK32B, GORASP1, CCT8L2, ATRAID, ZNF658, LRRC8A, CYSRT1, PRPF4, EHD4, L3HYPDH, SERPINB9, SLC25A30, WDFY1, PROM2, TXN, HADH, VWA3B, SLC4A5, ATG2A,
BHLHA9, ST3GAL3, GPS2, ZNF627, LGI2, C10orf62, ICOS, CILK1, ESCO2, C1orf21, LOC101928220, ANXA9, TP63, HEMK1, ITGB5, SPATA6, SLC27A1, LURAP1, IL2RB, PRLR, CHIC2, MARCHF8, LRRC26, SEPTIN1, DVL1,
SMOX, CHST15, DOCK5, RARA, MED27, EIF4A3, ERCC3, CD200R1L, GCC2, IQCF1, IVNS1ABP, BTF3L4, GLTPD2, CISD1, SEC13, ZNF473, CPNE2, ALS2CL, NEFH, METTL4, GPRC5C, NEK6, UQCRHL, XRCC6, ARHGEF6,
EDF1, MSX1, BNC1, USP54, PDIA4, EHD1, SLC12A7, SFRP1, PABPN1L, SYTL1, LYZ, DTNBP1, HS6ST1, GSX2, C1R, STUB1, VCAM1, RFC2, GCA, BCL6, ITGB4, LAMC1, RASGRP4, DAD1, SLC39A4,
RABEPK, ST6GALNAC2, KIF5B, ACKR4, EAF1, EFEMP1, EZR, FKBP5, LPAR5, WFDC2, TMEM144, ZBTB7A, ZBTB26, TRIM71, ACSM4, RAI2, ACE2, COL7A1, ARFIP1, ARIH2, KDM4C, SPATA3, SPATA25, WDR43, BOLA3,
GXYLT1, CTSA, PNPLA2, MDK, APOA4, C1orf162, AMPD3, SLC9A5, AKR1D1, LAG3, ZDHHC6, GATA6, TMEM186, HNRNPA2B1, GSTM5, ARHGAP44, VSX1, TNFSF4, ADAM29, TSPAN9, DHRS7, C12orf60, MCOLN2, ZXDC, LIFR,
NGFR, AQP4, TULP1, PAF1, SLC13A4, MIP, CROT, PHGDH, EXOC3L2, FNDC3B, CHCHD6, RBM6, GLIS3, PRRG3, RAN, HDLBP, FBLN7, PARP16, TRPT1, TPT1, TBC1D32, SFRP2, TMOD4, TIMP3, MCRIP2,
TNFRSF1A, PDE8A, WDR31, L3MBTL4, CFAP263, GLIPR1L2, HMX2, F9, TAS1R2, PSMD10, BDKRB2, COTL1, CARNS1, PSORS1C2, CEP295NL, FRG1, RNF126, SLC22A14, GJD2, TMEM120B, TFAP2A, NKAPL, SATB1, PFDN1, SRGAP2,
UFM1, CAMKMT, MMP24, DCST1, MIXL1, VWA3A, CEP85, RPS6KA1, EXOSC2, LSMEM1, H2BC10, FASLG, SLC46A3, B9D2, ACADS, GSTO1, TGFBRAP1, MAPK14, AGBL3, TMEM117, SERPINB13, LY6G5C, PPP2R1B, XCR1, USO1,
GOT1, SACK1A, PCDHGA6, ITGB7, ZCCHC4, PSEN1, CHD7, CLEC16A, LIPG, MATN3, SYNE2, TMEM50B, FABP2, PKD1L2, MLST8, TRARG1, PGBD1, RNF224, LZTS2, EXOSC1, SLC6A18, ATF3, SBSN, ODAD1, SDR9C7,
F5, CFAP119, PLPP5, ARL11, TRPC4AP, NLE1, GRIN2C, IGFBP6, TRMT1L, HPS4, SLC71A2, CCDC6, ALOX12B, UBXN10, DPCD, RGS1, ERBIN, CENATAC, AXL, CBY1, SGMS1, RSL24D1, NXPH4, RPL37, PAGR1,
GRID2, TTC12, CHRNA1, ZKSCAN8, MPPE1, DIS3L2, PXMP4, GCM1, DLX5, CPN1, TKFC, CRB2, AQP3, CIMIP6, SSTR5, MED26, ERP27, KRT6B, CNPY1, AK1, RASIP1, ZNF580, SCP2, PLAC8L1, MUC6,
GET3, PRRG2, RETSAT, MYOC, KLRB1, BCO1, PKLR, ZKSCAN3, MACROD1, EBNA1BP2, FUNDC2, HOXC4, TIMM44, QKI, PHLDB2, ATP1A4, CDC42EP1, INPP1

Low expression (137):
TFAP2C HDGFL3 CFP USP27X TMEM238 STRN PCDHA7 TFE3 PIGW FUBP3 CIDEA TLL2 GOLGA5 AFF4 ADGRA1 TENT5A AIPL1 OMP PPP1CB SH3GLB2 IL22RA1 FBXO10 LZTS3 AGL SAT2
TMEM82 RPRD1B FBXW11 CACNG4 SACK1F PKD1L1 REG3G ZNF513 ZBTB12 ARNT2 UBE2Q2 PTPRG LRR1 ARL16 GPR146 RPL21 MORN4 ZFP1 DGUOK TYW3 SLC27A3 SPPL3 RTL1 TMEM131L CSPG5
LIMCH1 BCORL1 PTK6 NT5C VAPA ZNF628 TIMCC VEZF1 SMURF2 ZNF569 MYO3A JPT1 PCNP PPP1R21 LAMA4 TMEM243 CDK4 STARD4 SHISA9 BSDC1 RNASEL CRYGD TEFM PTP4A1 PNCK
CNN2 GARNL3 TMEM87B ROCK1 MTPN CGA TSC1 NR0B1 SIGIRR WAC DCC KNTC1 GRB2 SPACA7 ADD1 B4GALNT2 GPR107 RTKN2 TCF3 PBRM1 C1QB LRRC63 LRRC47 DPP9 NOPCHAP1
SPDEF INTU ATP8A1 SMIM7 SPRED3 PGAM5 HNRNPAB CNTNAP4 RPS6KA4 ZNF32 USP6NL DNAAF5 FUT7 CD80 ORMDL1 GPX5 PTOV1 SPATA32 MBOAT7 SLC24A3 PI16 ARVCF SPRN DLX4 CLCN2
ESD UVSSA GJB3 NFRKB SCN4A TTYH3 RARG ADCYAP1R1 RHBDL2 SPOCK3 ALX3 NOP58

Gene set: superficial stratum of r4Co
